Organism: Homo sapiens
Source: miEAA, miRPathDB GO Molecular function mature

microRNAs (3):
hsa-miR-101-3p hsa-miR-483-3p hsa-miR-146a-5p

microRNA set: GDP-dissociation inhibitor binding
